microRNA set: volume-sensitive anion channel activity (GO:0005225)
Species: Homo sapiens
Database: miEAA, GO Annotations indirect mature

microRNAs (61):
hsa-miR-3153 hsa-miR-184 hsa-miR-4668-5p hsa-miR-1250-3p hsa-miR-30d-5p hsa-miR-191-5p hsa-miR-30e-5p hsa-miR-4292 hsa-miR-4638-5p hsa-miR-30a-5p hsa-miR-4646-5p hsa-miR-889-3p hsa-miR-26b-5p hsa-miR-208b-5p hsa-miR-193b-3p hsa-miR-149-5p hsa-miR-4694-3p hsa-miR-181d-5p hsa-miR-548ax hsa-miR-423-3p hsa-miR-615-3p hsa-miR-6791-5p hsa-miR-4719 hsa-miR-1-3p hsa-miR-4284
hsa-miR-6890-3p hsa-miR-4778-3p hsa-miR-1304-3p hsa-miR-320e hsa-let-7e-5p hsa-miR-335-5p hsa-miR-7113-3p hsa-miR-124-3p hsa-miR-181c-5p hsa-miR-4772-3p hsa-miR-4804-5p hsa-miR-33a-5p hsa-miR-454-3p hsa-miR-181a-5p hsa-miR-6741-3p hsa-miR-498-5p hsa-miR-1305 hsa-let-7b-5p hsa-miR-607 hsa-miR-1306-5p hsa-miR-3529-3p hsa-miR-204-3p hsa-miR-30c-5p hsa-miR-30b-5p hsa-miR-578
hsa-miR-548ao-5p hsa-miR-208a-5p hsa-miR-330-3p hsa-miR-192-5p hsa-miR-643 hsa-miR-1307-3p hsa-miR-6739-5p hsa-miR-6733-5p hsa-miR-181b-5p hsa-miR-6715a-3p hsa-miR-4308
